Gene list: TEF1
Organism: Saccharomyces cerevisiae
Source: Enrichr library PPI Hub Proteins
Set type: proteins that physically interact with the named protein or belong to its complex
Resource: http://amp.pharm.mssm.edu/X2K

Genes (703):
GCD6, ARP4, SFB2, YBP1, COG8, CHS6, FPR1, NDI1, AHA1, ERV29, SYS1, PWP1, RRS1, MRPL9, SUP35, CEP3, FUN19, HSC82, HMG2, RPM2, TVP38, LUC7, SEC31, SPT5, ERG26,
LSM4, PMP1, DPB4, BRF1, YKE2, NUP84, ICE2, HRK1, ABF2, SSZ1, MSH2, ELO3, CWC23, RDH54, HTA2, RPL25, NHP6A, CDC9, GCD1, GCN5, PWP2, SMY2, ILS1, NTA1, ZUO1,
CTF18, SEC24, PIR1, CEF1, ARP8, CCT5, ARI1, MDS3, EDC3, GND1, HCH1, ADH1, APL2, DEF1, DSF2, SOL1, MAM3, SHO1, SNF5, HIS3, CSE1, TAF4, SIS1, PSA1, UTP7,
YPT52, TCP1, CDC55, FSF1, RET2, CAM1, CPA2, FAP7, LSC1, MHR1, GBP2, SAW1, NOP15, PTC3, ERB1, BUL2, MPA43, GPI10, PUF6, SEC28, POM152, ECM1, KAP120, CBF5, IPI1,
GDH1, SRP68, HFD1, SRP54, RTS2, ERG27, MAF1, SWD1, AIM45, SUA7, MDH1, TUM1, NIP7, HGH1, ERG25, VPS4, QCR7, BDH2, BFR1, LYS12, ELP3, MSN5, NRD1, KAP122, ALA1,
PAB1, APC5, MED1, EMP24, NUP2, LAC1, RTG2, PIC2, ERG12, UTP10, MCR1, SIL1, ILV2, RNA1, KGD4, RTF1, TEF4, GCN2, ARP1, PRP42, APL6, ORC6, RAV2, BRX1, HMG1,
PRS3, NOT5, EFT1, URN1, TSC13, ARP7, HMO1, PRO3, GGA2, JHD2, KAP104, CTF3, POL32, NUG1, NAM9, SEC1, CNM67, GIM4, ROM2, UBA1, RPS25A, LSG1, SEC23, THI3, STI1,
RPL7A, SNX4, MRPL16, SSA1, NAB3, CDC16, NOP13, ADE3, ERD2, ERG13, NTE1, KRE6, RSC4, MSH3, VID27, SIT4, NPR1, RIC1, MAK5, STE20, RTN1, RPL23A, MYO5, IBA57, ATM1,
NCL1, NAN1, SUR2, RPL24A, URA2, CHC1, CAF16, TUF1, CMK1, TRP3, PRP19, IMG1, RPL17A, POR1, RIX7, LAP3, DNA2, DCP1, SUP45, OTU1, SEC20, HIR1, CEG1, XDJ1, PHB2,
UBP15, ARO7, PDB1, SCS3, CBK1, LPD1, COX13, CMK2, SMC3, REB1, CCS1, DOS2, VPS38, YME2, RPL30, SPI1, GSH1, RVB2, ZPR1, POL2, ATG34, MDJ1, ALD6, SOG2, NPL4,
SCO1, AKL1, HOM6, RSC3, TFC1, NIF3, CAJ1, CDC24, ECM25, RAD16, RPL18A, CAF20, MDR1, MRPL10, MRPL22, RSC8, JSN1, RSR1, MAE1, MRD1, NOT3, STH1, SAP185, HSP104, CDC60,
SET3, AOS1, IXR1, THP2, GZF3, SSA3, MTQ2, SSQ1, FOB1, SOP4, ECM10, LAT1, GCN20, YOR1, SXM1, ATG1, COG5, APL3, ARE2, ORC1, SGV1, MCM1, MNN9, UPS2, SKI8,
IMP4, INO80, STE2, WTM1, SWI1, TUB4, NUP192, PHR1, VMA2, HSP78, CDC45, EFB1, ADE16, RVS167, RPA34, SLC1, CIC1, ESF1, ASP1, MSH6, SRP72, UTP8, ROX3, ULP2, UTP6,
GCD11, HSP31, SEC7, UFD4, ARF2, SHM2, SEC53, FLC2, RPS0A, SCJ1, SCP160, IRR1, VPS13, HOS2, NOP6, SIW14, ARP5, ISW1, BUD20, CCT2, RKM2, SWI6, KIN82, EXO84, RVB1,
GPT2, GLC3, SNU71, CDC48, CCT8, RSE1, MRP1, MCM6, SNL1, CRM1, NCE102, SVL3, KIN1, SDO1, FRS1, APM4, SEN1, DNM1, PPH3, SRB6, PIM1, PRP43, FAA4, REA1, PSY2,
APL4, CWC2, YAP1802, TPD3, YPK1, FCP1, STB6, MCM4, UGP1, BBC1, AAC3, STO1, FUR4, HTL1, NSR1, KAR2, NDC1, MTR10, UBP1, SSA2, DLS1, MGE1, BUB3, MIS1, GEM1,
RRP5, ATG18, CDC28, SSB1, UBP3, DBP8, KRE2, RXT3, CRD1, HTB1, RPC82, KAP114, TUP1, APM2, NOC4, RET1, DSS4, PEP1, ABZ1, HSP82, MTF2, NOP2, ACC1, MBA1, APA1,
ILV3, TYW1, CHS5, MDM10, SIR2, ACS2, GCN3, SEC63, SUT1, NOG2, PUS4, MLH2, SSB2, YDJ1, SDS24, RRN3, RNA14, ESA1, DPH1, FES1, APE2, SRB5, ARD1, ALD5, NUP188,
KRS1, RPL35A, MYO2, KGD2, TUB3, FPR4, CCT7, ENP1, YAP3, FAR8, HEM13, SKT5, SSE1, OLA1, ALO1, SNA2, GGC1, CAB3, DIM1, NTH1, DPB2, MAK11, IDH2, GRH1, TRS65,
HXT4, BCP1, EGD2, CPR1, DJP1, SSL2, VPS41, PRP28, TDH2, DYN3, SEC5, RSA3, SET1, YHI9, CCH1, IFA38, RFC1, SEC2, MCX1, ABP140, DOA4, RER2, YPT7, TIF4631, VID24,
SMI1, URB1, RFS1, LSM12, PTC2, LSB5, HCA4, CDC14, APS1, POB3, DDR48, ECM16, PFK2, PYK2, DPM1, RPS24A, GPI17, SDA1, SYC1, CTR86, SEC16, SAP155, GIR2, PBP2, NOP58,
PMR1, ERG1, YTM1, DED81, TIP41, CCL1, HIR2, CAB5, PDR15, MAK21, SQT1, TTI2, ADH3, MCM5, MET7, PAT1, FDC1, URA7, KRI1, MAM33, AIF1, APT2, SNT1, BUD7, HSL1,
RGR1, SSK1, PDX1, FUR1, AIR2, SWH1, BET3, TRM44, RRD1, SRV2, RPO31, ZDS2, RPC34, SOL4, NAB6, RAD51, UTP22, APJ1, ERV25, SMX2, ARP9, SEC3, FAL1, CDC27, BEM2,
RGD2, NOB1, RRP6, ADA2, FTH1, BUD27, NMD3, GDH2, NOG1, RPS5, SBP1, KEX2, SND3, TFS1, FAR1, SPE3, RPO26, CDC39, TOM71, RFC4, ILV1, MED2, YML6, SEC10, ATG4,
CDC33, SAC1, SCS7, MSS116, PSE1, SHQ1, TOS1, PUF3, TIF6, MYO3, SVF1, MNN11, RTS1, NRP1, NBP35, DPS1, LST8, COQ4, SEC39, MSN2, CCT6, MOT1, TAF2, NPL6, RPN1,
PHO86, NEW1, PEX13, NPA3, SKI3, GEP3, PUB1, ARO1, FAA3, RAD3, GLT1, BUD22, BTS1, CCT3, SEC6, FUN12, RAD34, GCN1, ATP3, TRP2, RPB2, ATG29, PCF11, YEH1, PRI2,
DED1, YCP4, NAM8, KAP123, PIN4, PRO2, VPS33, ATG11, KRE33, VPS1, YMC2, NMD4, KAP95, TVP23, SOH1, SSF2, RPS22A, PXL1, UTP9, TEF1, ZRC1, NAM7, RPL13B, RAP1, ASR1,
HTB2, NMD5, UTP23, RPF1, CHS1, ABF1, NDC80, HIS4, PCL6, SCW4, IPP1, RGD1, KIP1, CYC3, DLD1, RPS19A, MCD1, SWI3, IES3, LCB2, LAA1, CCT4, HSP26, MET18, HSP42,
KEX1, RSM24, BCH1
